GO term: intra-Golgi vesicle-mediated transport
Species: Candida dubliniensis CD36
Database: Gene Ontology annotations
Description: The directed movement of substances within the Golgi, mediated by small transport vesicles. These either fuse with the cis-Golgi or with each other to form the membrane stacks known as the cis-Golgi reticulum (network).
Identifier: GO:0006891
Synonyms: intra-Golgi transport
Parent terms: is a Golgi vesicle transport
Aspect: biological process
Evidence codes: IEA electronic annotation

Genes annotated directly (2):
- CD36_07300 (uncharacterized protein): acts upstream of or within, IEA
- CD36_18470 (uncharacterized protein): acts upstream of or within, IEA
